# methylglyoxal synthase activity

Organism: Xenopus laevis
Source: Gene Ontology annotations
Aspect: molecular function
Evidence codes: IEA electronic annotation; ISS sequence or structural similarity

Catalysis of the reaction: glycerone phosphate = methylglyoxal + phosphate.

Genes annotated directly (2):
- tpi1.L (triosephosphate isomerase 1 L homeolog): enables, IEA
- tpi1.S (triosephosphate isomerase 1 S homeolog): enables, IEA; ISS

Identifier: GO:0008929
Parent terms: is a carbon-oxygen lyase activity, acting on phosphates
